Organism: Homo sapiens
Source: miEAA, GO Annotations indirect mature

microRNAs (24):
hsa-miR-6849-3p, hsa-miR-181a-5p, hsa-miR-181b-5p, hsa-miR-1908-5p, hsa-miR-663a, hsa-miR-335-5p, hsa-miR-181c-5p, hsa-miR-6771-3p, hsa-miR-3934-5p, hsa-miR-4676-5p, hsa-miR-6787-5p, hsa-miR-590-3p, hsa-miR-4684-5p, hsa-miR-575, hsa-miR-340-3p, hsa-miR-548c-3p, hsa-miR-6827-3p, hsa-miR-4662a-5p, hsa-miR-6128, hsa-miR-6864-3p, hsa-miR-3672, hsa-miR-4786-5p, hsa-miR-181d-5p, hsa-miR-769-5p

microRNA set: phosphatidylinositol deacylase activity (GO:0050185)
